GO term: regulation of bacterial-type flagellum-dependent cell motility
Species: Escherichia coli K-12
Database: Gene Ontology annotations
Description: Any process that modulates the frequency, rate or extent of bacterial-type flagellum-dependent cell motility.
Identifier: GO:1902021
Synonyms: regulation of bacterial-type flagellum cell motility; regulation of flagellin-based flagellar cell motility
Parent terms: is a regulation of cell motility
Regulates: regulates bacterial-type flagellum-dependent cell motility
Child terms with annotated genes: regulation of bacterial-type flagellum-dependent cell motility by regulation of motor speed (1); negative regulation of bacterial-type flagellum-dependent cell motility (15)
Aspect: biological process
Evidence codes: EXP inferred from experiment; IBA biological aspect of ancestor; IDA direct assay; IGI genetic interaction; IMP mutant phenotype; NAS non-traceable author statement

Genes annotated directly (12):
- cheY (chemotaxis protein CheY): acts upstream of or within, IGI with EcoCyc:EG10323, EcoCyc:EG11654 PMID:1400175; IMP PMID:3546269; IDA PMID:3553150; IDA PMID:6089173; 1 more | involved in, NAS PMID:12080332
- cheZ (chemotaxis protein CheZ): involved in, NAS PMID:12080332
- dgcF (putative diguanylate cyclase DgcF): acts upstream of or within, IMP PMID:21181144
- fliN (flagellar motor switch protein FliN): involved in, IBA
- fliZ (DNA-binding transcriptional regulator FliZ): acts upstream of or within, IMP PMID:22323519
- matA (DNA-binding transcriptional dual regulator MatA): acts upstream of or within, EXP PMID:22422754 | involved in, NAS PMID:26635367
- pdeH (cyclic di-GMP phosphodiesterase PdeH): acts upstream of or within, IMP PMID:18765794
- rcsA (DNA-binding transcriptional activator RcsA): involved in, NAS PMID:12864862
- rcsB (DNA-binding transcriptional activator RcsB): involved in, NAS PMID:12864862; NAS PMID:26635367
- tsr (methyl-accepting chemotaxis protein Tsr): involved in, IMP PMID:18931127
- uspF (universal stress protein F): acts upstream of or within, IMP PMID:16159758
- uspG (universal stress protein G): acts upstream of or within, IMP PMID:16159758

Complexes and other annotated entities (3):
- matA-rcsB DNA-binding transcription factor complex: involved in, NAS PMID:26635367
- rcsAB DNA-binding transcription factor complex: involved in, NAS PMID:12864862
- Chemotaxis phosphorelay complex CheY-CheZ: involved in, NAS PMID:12080332

Further genes annotated to more specific terms (14):
- dgcM (diguanylate cyclase DgcM)
- cdgI (putative c-di-GMP binding protein CdgI)
- dgcP (diguanylate cyclase DgcP)
- rflP (anti-FlhDC factor RflP)
- dgcC (diguanylate cyclase DgcC)
- dgcI (putative diguanylate cyclase DgcI)
- dgcZ (diguanylate cyclase DgcZ)
- dgcJ (diguanylate cyclase DgcJ)
- ybjN (protein YbjN)
- ycgR (flagellar brake protein YcgR)
- glgS (surface composition regulator)
- dosC (diguanylate cyclase DosC)
- dgcQ (diguanylate cyclase DgcQ)
- dgcN (diguanylate cyclase DgcN)
